# PNT-1A_cell

Organism: Homo sapiens
Source: Enrichr library Jensen TISSUES
Set type: genes or proteins expressed in a tissue or cell type
Resource: http://tissues.jensenlab.org/

Genes (9):
CLU, CNTROB, ECE1, GABRE, GPD2, LDOC1, MT1A, MT2A, STEAP1B
